GO term: dosage compensation by inactivation of X chromosome
Species: Bos taurus
Database: Gene Ontology annotations
Description: Compensating for the two-fold variation in X-chromosome:autosome ratios between sexes by heterochromatin formation leading to a global inactivation of all, or most of, the genes on one of the X-chromosomes in the XX sex.
Identifier: GO:0009048
Synonyms: X chromosome inactivation
Parent terms: is a sex-chromosome dosage compensation; is a heterochromatin formation
Child terms with annotated genes: random inactivation of X chromosome (7)
Aspect: biological process
Evidence codes: IEA electronic annotation

Genes annotated directly: involved in, IEA (6):
- SMCHD1 (structural maintenance of chromosomes flexible hinge domain containing 1)
- LRIF1 (ligand dependent nuclear receptor interacting factor 1)
- KAT8 (lysine acetyltransferase 8)
- METTL3 (methyltransferase 3, N6-adenosine-methyltransferase complex catalytic subunit)
- RBM15B (RNA binding motif protein 15B)
- RBM15 (RNA binding motif protein 15)

Complexes and other annotated entities (3):
- long non-coding RNA NONBTAT026662.2: involved in, IEA
- sRNA (ENSBTAG00000049740.1): involved in, IEA
- sRNA (ENSBTAG00000054758.1): involved in, IEA

Further genes annotated to more specific terms (7):
- HDAC3 (histone deacetylase 3)
- LBR (lamin B receptor)
- LOC521092 (E3 ubiquitin-protein ligase RLIM)
- LOC532022 (E3 ubiquitin-protein ligase RLIM-like)
- PCGF3 (polycomb group ring finger 3)
- PCGF5 (polycomb group ring finger 5)
- SPEN (spen family transcriptional repressor)
